Set: mmu-miR-486b-5p
Species: Mus musculus
Database: Enrichr library miRTarBase 2017
Set type: experimentally supported targets of a microRNA
Resource: http://mirtarbase.mbc.nctu.edu.tw/

Genes (10):
Cnnm3, Tns3, Aim2, Niban3, Nkain3, Maoa, HLA-A, Zcchc9, Shc4, Tbc1d8b
